Organism: Homo sapiens
Source: DIANA-TarBase v9

Targets supported by CLASH (2):
FSCN1 TRABD

Targets supported by CLASH, HITS-CLIP, PAR-CLIP, qCLASH (1):
- VIM (vimentin)

Targets supported by HITS-CLIP (1316):
A2M, AADAT, AAGAB, AAK1, AARS1, AARS2, ABCB4, ABCG1, ABL1, ACBD6, ACO1, ACO2, ACP2, ACSL3, ACSL4, ACVR1, ACVR2A, ACVR2B, ADAM9, ADAMTS10, ADCY3, ADGRB3, ADGRL3, ADIPOR2, ADNP,
ADPRH, ADPRHL1, ADSL, AGL, AGO4, AGPAT5, AGTPBP1, AK5, AKAP11, AKAP9, AKIRIN2, ALDOA, ALG12, ALG3, ALK, AMN1, AMPD2, ANGPTL2, ANK3, ANKFY1, ANKHD1, ANKHD1-EIF4EBP3, ANKRD28, ANKRD50, ANO3,
ANOS1, AP2A1, AP3M1, APBA2, APC, APH1B, APLP1, APOB, APPBP2, ARF3, ARFGEF2, ARFIP2, ARHGAP1, ARHGAP23, ARHGAP29, ARHGDIB, ARHGEF12, ARHGEF6, ARHGEF7, ARID2, ARID4A, ARID4B, ARID5B, ARK2C, ARL15,
ARL4D, ARL8A, ARMC8, ARNT2, ARPP19, ARRB1, ASCC3, ATF2, ATG2B, ATG7, ATL1, ATM, ATMIN, ATP11A, ATP11B, ATP13A4, ATP2B3, ATP5PB, ATP6AP2, ATPAF1, ATR, ATXN1L, ATXN7L1, AUTS2, B3GALT2,
B3GALT9, B3GAT2, BACE1, BAG6, BAMBI, BANP, BAZ1A, BBS2, BBX, BCAS3, BCL2, BCL2L1, BCL2L13, BDH1, BDNF, BICD2, BIVM, BIVM-ERCC5, BLOC1S1, BLTP1, BORCS8-MEF2B, BRD1, BRINP3, BRIP1, BRWD1,
BSN, BTAF1, BTBD10, BTBD8, BTBD9, C11orf68, C1orf216, C2CD4C, C2CD5, C3orf52, C5orf15, C6orf62, C8orf88, CACNA2D3, CACNB4, CADM3, CADPS, CALCOCO1, CALD1, CALM1, CAMK2D, CAMKV, CAMSAP2, CAP1, CAPZB,
CARNS1, CASD1, CASR, CBLB, CBLL1, CCAR1, CCDC136, CCDC171, CCNB1, CCND1, CCND2, CCNDBP1, CCNI, CCNJ, CCNY, CCP110, CCSER2, CD163, CD44, CD83, CDC23, CDC25B, CDC40, CDC42BPB, CDH2,
CDH6, CDK13, CDK17, CDK2AP1, CDKL2, CDS2, CDV3, CDYL, CELF1, CELSR3, CENPB, CEP152, CEP170B, CEP70, CEP85L, CERS1, CFB, CFL2, CHD1, CHD6, CHD7, CHD8, CHD9, CHGA, CHL1,
CHPF, CHST15, CHST3, CHUK, CISD1, CIT, CKMT1B, CLASP1, CLASP2, CLCF1, CLCN3, CLEC16A, CLIP3, CLMP, CLN6, CLSPN, CLSTN3, CLTA, CMTM4, CMTM6, CNKSR2, CNOT4, CNP, CNTFR, CNTNAP3,
CNTNAP5, COG5, COL3A1, COL4A2, COL4A5, COLGALT2, CORO2A, COTL1, COX10, CPEB2, CPS1, CRBN, CREBRF, CRTAC1, CRTAP, CSF1, CSF1R, CSMD1, CSTF3, CTNND1, CTNND2, CUL5, CXCL14, CYFIP1, CYFIP2,
CYP46A1, DAD1, DAGLA, DCAF5, DCC, DCLK1, DCLRE1A, DCP1B, DCP2, DCUN1D1, DDI2, DDX20, DDX23, DDX3Y, DDX42, DDX5, DDX50, DEPDC1, DERA, DGKH, DHX15, DHX33, DHX36, DHX57, DHX8,
DIABLO, DIDO1, DISP1, DKK1, DLD, DLG2, DLG4, DLGAP4, DLGAP5, DLX2, DMD, DNAAF9, DNAJB5, DNAJC1, DNAJC5, DNAJC6, DNM1L, DNM3, DNMBP, DNMT3A, DOC2B, DOCK10, DOCK5, DOCK7, DOCK8,
DOCK9, DOP1B, DPYSL2, DRC11, DSEL, DST, DSTYK, DTNB, DVL3, DYNC2H1, DYNLL2, E2F3, ECE1, ECI2, EDEM1, EDIL3, EEA1, EEF1E1, EEF1E1-BLOC1S5, EFEMP1, EFNB2, EFR3A, EFTUD2, EHBP1, EHBP1L1,
EHD3, EHMT1, EIF2AK3, EIF2AK4, EIF2B4, EIF3J, EIF4A2, EIF4EBP2, EIF5B, ELMO3, ELMOD1, ELP1, EMC1, EMC2, EML4, ENKD1, ENO2, ENOSF1, ENOX1, ENSG00000188223, ENSG00000213204, ENSG00000244255, ENSG00000255330, ENSG00000256206, ENSG00000256861,
ENSG00000258790, ENSG00000260007, ENSG00000264668, ENSG00000270299, ENSG00000271741, ENSG00000282034, ENSG00000282218, ENSG00000283189, ENSG00000284431, ENSG00000285238, ENSG00000285542, ENSG00000285708, ENSG00000285837, ENSG00000285854, ENSG00000288208, ENSG00000288640, ENSG00000288683, ENSG00000289720, ENSG00000290315, ENTREP3, EP300, EPB41L1, EPHA4, EPHA7, EPHB2,
ERBB2, ERBB3, ERC2, ERCC6L2, ERF, ERGIC3, ERH, ESR2, ESRRG, ETFA, ETS1, ETV3, EXOC5, EXT1, FAF1, FAM107A, FAM107B, FAM114A2, FAM13B, FAM169A, FAM193A, FAM219A, FAM221A, FAM234B, FARP2,
FAT3, FAT4, FBN1, FBXL15, FBXL20, FBXO30, FBXO33, FBXO45, FIBP, FIG4, FJX1, FMNL1, FMNL2, FNDC4, FNDC7, FNIP1, FOXA1, FOXJ2, FOXK2, FOXP1, FOXP2, FRMD6, FRZB, FSTL4, FUBP1,
FUT8, FYRD1, FZD4, FZR1, G3BP2, GABBR1, GABBR2, GABPB1, GABRB2, GABRD, GABRG1, GAD1, GALC, GALM, GALNT1, GALNT16, GALNT3, GAPVD1, GARNL3, GCLM, GDI1, GEMIN5, GFPT2, GFRA1, GID8,
GIGYF2, GIT2, GLG1, GLRX, GLYR1, GMPPA, GNA13, GNAI1, GNAQ, GNL2, GNPAT, GOLGA2, GOLM1, GOPC, GOSR2, GPATCH1, GPD1L, GPHN, GPR137C, GPR146, GPR180, GPR3, GPR37, GPR63, GPR85,
GPSM2, GPT2, GRB10, GREB1, GREB1L, GRIA2, GRIK5, GRIN1, GRIN2A, GRK2, GRM5, GRSF1, GSTCD, GTF2I, GTF3C3, GTF3C4, GUSB, GZF1, H2AC12, H2AC18, H3C3, H6PD, HACE1, HAPSTR1, HBP1,
HCN3, HEATR3, HEBP2, HECW1, HELLS, HELZ, HEXB, HGF, HID1, HIPK1, HIRA, HIVEP2, HLTF, HMCN1, HMG20B, HNRNPA3, HNRNPLL, HNRNPUL2, HNRNPUL2-BSCL2, HOOK3, HPCA, HPCAL1, HPS3, HS6ST2, HSD17B11,
HSD3B7, HSPG2, HTT, HYCC2, IARS2, IFIH1, IFRD1, IFT172, IFT27, IFT81, IGF1, IGF1R, IGSF3, IKZF2, IKZF5, IL1RAPL1, IL6ST, ILF3, ILKAP, ILRUN, IMPDH1, IMPG2, INA, ING1, INTS4,
INTS8, INVS, IPO7, IQCB1, IQCJ-SCHIP1, IQGAP3, IQSEC2, IRAG1, IRGQ, IRX4, ITGA6, ITGAE, ITGB4, ITGB8, ITM2B, ITPR1, ITPRID2, IVNS1ABP, JADE2, JAGN1, JAK2, JAKMIP1, JARID2, JAZF1, JPT1,
JUN, KALRN, KANSL1, KANSL1L, KANSL3, KAT6B, KAT7, KBTBD2, KBTBD8, KCMF1, KCNB2, KCNC2, KCND2, KCND3, KCNH7, KCNQ3, KCTD16, KDM1A, KDM6A, KDM7A, KEAP1, KIAA0232, KIAA0319L, KIAA0825, KIAA1217,
KIF21A, KIF3A, KIF3B, KIF5A, KIF5C, KLF10, KLF5, KLHL2, KLHL25, KLHL5, KLHL7, KNL1, KRT18, KYNU, LAMA2, LAMB1, LAMC1, LAMP1, LARS1, LDLRAD4, LEMD3, LEO1, LGR4, LHFPL4, LIMK1,
LIPA, LMO4, LMTK3, LNPK, LOC128031833, LOC128125816, LPIN2, LRIG2, LRIG3, LRP1, LRP1B, LRP8, LRRC17, LRRC28, LRRC32, LRRC38, LRRC58, LRRC8B, LRRK2, LRRTM3, LRRTM4, LRTM2, LTBP4, LYSET, LYST,
MACROD1, MACROD2, MAGED1, MAML1, MAML3, MAN2A2, MAOB, MAP1A, MAP2, MAP2K4, MAP3K1, MAPK10, MAPK14, MAPK8IP3, MARCHF1, MARCHF7, MARCKS, MARK3, MAST4, MAT2B, MB21D2, MBIP, MBNL3, MBTD1, MECOM,
MED22, MED23, MED28, MEF2A, MFAP3L, MFHAS1, MFN1, MGA, MGAT2, MICAL2, MIGA1, MINDY2, MLLT1, MLST8, MOGS, MORC3, MPHOSPH8, MPP1, MPZL1, MPZL2, MRPL15, MRPS16, MRPS22, MRTFB, MSI2,
MSL1, MT-CO1, MTCL3, MTF1, MTFR1, MTHFD1, MTHFD1L, MTLN, MTMR10, MTMR12, MTMR2, MTMR4, MTOR, MTRR, MYBL1, MYBPC1, MYO15B, MYO16, MYO1C, MYO5A, MYOF, NAA25, NAGK, NALF2, NAP1L1,
NAV1, NBR1, NCAM1, NCLN, NCOA1, NCOR1, NCS1, NDC1, NDFIP2, NDRG3, NDUFA10, NDUFB5, NDUFB9, NDUFS1, NDUFS4, NDUFS8, NEDD4L, NEFM, NETO2, NEUROD6, NF1, NFE2L2, NFIA, NHSL3, NIBAN2,
NICN1, NID2, NIPAL2, NLGN4Y, NLRC4, NMRK1, NNT, NOL6, NOMO1, NOMO2, NOP9, NOTCH4, NOVA1, NPC1, NPTN, NPTX2, NR2C2, NR2F1, NR3C1, NRDC, NRIP1, NRP2, NSD3, NSF, NTM,
NUDT22, NUDT9, NUP210L, NUP54, NUP98, OGFOD2, OGT, OLFM1, OLIG2, OMD, ONECUT2, ORC5, OTUD7B, OTX1, P2RX5-TAX1BP3, PAICS, PARD3B, PCDH11X, PCDH7, PCDHGA1, PCDHGA10, PCDHGA11, PCDHGA2, PCDHGA3, PCDHGA4,
PCDHGA5, PCDHGA6, PCDHGA7, PCDHGA8, PCDHGA9, PCDHGB1, PCDHGB2, PCDHGB3, PCDHGB4, PCDHGB5, PCDHGB6, PCDHGB7, PCDHGC3, PCDHGC4, PCDHGC5, PCGF5, PCM1, PCNX2, PCNX4, PCSK1, PCSK9, PDCD4, PDE10A, PDSS2, PDZD11,
PDZD4, PDZRN3, PEX3, PEX7, PGAM5, PGAP3, PGAP4, PGM2L1, PHACTR1, PHF14, PHF6, PHIP, PHLPP2, PI4KA, PI4KB, PIAS3, PICK1, PIGK, PIK3C2B, PIKFYVE, PIP4P1, PITRM1, PJA1, PKD1, PKN2,
PLAG1, PLEKHA6, PLEKHM3, PLOD3, PLP1, PLXNA3, PNRC1, PODXL, POGZ, POLA1, POLD2, POLG, POLGARF, POLK, POLR1A, POLR2D, POMK, POR, POU2F1, PPID, PPIP5K2, PPM1K, PPOX, PPP1CB, PPP1R14A,
PPP1R16B, PPP1R8, PPP2CA, PPP2R5A, PPP6C, PPP6R2, PRAG1, PRDM8, PRELID3B, PREX1, PRICKLE1, PRKAA1, PRKAB2, PRKACB, PRKCE, PRKD3, PRKDC, PRTG, PSD3, PSMA6, PSMB7, PSMD1, PSMD13, PSMD4, PSME4,
PTAR1, PTBP2, PTCHD4, PTEN, PTGFRN, PTHLH, PTK2B, PTPN1, PTPN13, PTPN14, PTPN3, PTPRD, PTPRJ, PTPRK, PTPRU, PTPRZ1, PURA, PURB, PXMP4, PYGO1, QRSL1, R3HDM1, RAB11FIP2, RAB1A, RAB21,
RAB31, RAB6B, RAB8B, RABGAP1L, RABGGTA, RABGGTB, RAE1, RALGAPA2, RALYL, RAP1A, RAP1GAP, RAP2A, RAP2C, RAPGEF1, RARS1, RASAL2, RASGRF1, RB1CC1, RBM12, RBM12B, RBM14-RBM4, RBM17, RBMS2, RC3H1, RCAN2,
RCBTB2, RCC1L, RCOR1, RCOR3, RDH11, RDH5, RECQL, REEP5, REPIN1, REPS2, RERE, RETREG1, RETREG2, RFX7, RGS10, RGS12, RGS2, RHPN2, RIMS1, RIOK3, RLIG1, RNASEK, RNF11, RNF130, RNF182,
RNF19A, RNF2, RNF213, RNF44, RNGTT, RNMT, RO60, ROCK2, RORB, RPGRIP1L, RPL27, RPL36AL, RPLP0, RPP30, RPS10-NUDT3, RPS3, RRAGA, RRM2, RRP8, RSBN1, RSBN1L, RSF1, RTCB, RTL8C, RTN4IP1,
RTN4RL2, RUFY2, RUFY3, RYBP, SAFB, SALL1, SAMD12, SASH1, SAT1, SCAF11, SCAF8, SCAMP1, SCARA3, SCHIP1, SCN2A, SCN8A, SCRN1, SCUBE1, SDC2, SDHB, SEC14L1, SEC24B, SEC31A, SEL1L, SENP6,
SENP8, SEPHS2, SEPSECS, SEPTIN11, SEPTIN2, SERINC1, SETD6, SFMBT1, SFT2D1, SGCB, SH2B3, SH3GL3, SH3PXD2A, SHISA4, SHISA5, SIK2, SIRAL2, SIX4, SKIC2, SLC10A3, SLC12A2, SLC15A2, SLC16A1, SLC16A6, SLC23A2,
SLC24A2, SLC25A22, SLC25A24, SLC25A3, SLC25A39, SLC25A5, SLC2A13, SLC31A1, SLC35F5, SLC35G2, SLC38A1, SLC38A2, SLC41A2, SLC5A6, SLC67A2, SLC71A2, SLC8A1, SLC9A7, SLCO4A1, SLF2, SLIT3, SLITRK1, SLITRK3, SLITRK4, SLK,
SMAP1, SMARCA5, SMARCD2, SMCHD1, SNAP91, SND1, SNRNP48, SNTB2, SNX14, SNX27, SNX4, SOCS7, SORBS1, SORL1, SOS1, SPAG1, SPCS2, SPOPL, SPRED2, SPTBN1, SPTBN4, SRCIN1, SRF, SRFBP1, SRGAP3,
SRP68, SRPRA, SRRM3, SRRM4, SRSF11, SRSF2, SRSF4, SRXN1, STAM, STEAP2, STK35, STK38L, STK40, STX1B, STXBP5, SUB1, SUN1, SUN2, SUPT3H, SUSD4, SUSD6, SVOP, SWAP70, SYN1, SYN3,
SYT11, SYT13, SYTL5, TADA2B, TAGLN3, TANC2, TAOK2, TBC1D22B, TBC1D30, TBC1D4, TBCCD1, TBP, TBR1, TCEAL4, TDRD9, TENM1, TENT4B, TEP1, TESK2, TEX2, TGFBR2, THAP12, TIMM13, TIMMDC1, TLE1,
TLE3, TLE4, TLK2, TM2D2, TM9SF4, TMA16, TMBIM1, TMCC1, TMEM132B, TMEM132D, TMEM135, TMEM167B, TMEM170B, TMEM185B, TMEM208, TMEM231, TMEM242, TMEM267, TMEM41B, TMEM47, TMEM8B, TMF1, TMX2-CTNND1, TMX3, TNC,
TNFRSF25, TNFSF10, TNFSF15, TNIK, TNKS, TNKS2, TNPO1, TOM1, TOM1L1, TOMM20, TOMM22, TOMM34, TOX, TPP2, TPR, TRADD, TRAK2, TRAPPC14, TRAPPC9, TRIM2, TRIM23, TRIM37, TRIM59, TRIM59-IFT80, TRMT1,
TRMT10C, TRPC1, TRPM7, TRPS1, TRRAP, TSC22D2, TSHZ1, TSPAN13, TSPAN5, TSTD2, TTC1, TTC17, TTLL4, TUB, TUBA1A, TUBA8, TWF1, TWSG1, TYRO3, UBA1, UBA2, UBASH3B, UBE2F, UBE2N, UBE2Z,
UBE3B, UBE4B, UBFD1, UBR2, UBR3, UFL1, ULK2, UNK, UPF1, UQCC2, UQCRFS1, USO1, USP11, USP15, USP21, USP27X, USP32, USP34, USP4, USP42, USP48, USP8, USP9X, UTRN, VAMP3,
VBP1, VCAN, VEGFC, VPS11, VPS13A, VPS13C, VPS13D, VPS26B, VPS36, VPS50, VWDE, VWF, WASHC4, WDR17, WDR31, WDR6, WDR89, WNK1, WNK2, WSB1, WWC3, XPO6, YBX3, YEATS4, YME1L1,
YTHDF3, YWHAB, YWHAZ, YY1AP1, ZBED1, ZBTB21, ZBTB47, ZC3H6, ZC3H7A, ZCCHC24, ZDBF2, ZDHHC16, ZDHHC17, ZDHHC3, ZDHHC7, ZDHHC8, ZFAND5, ZFP41, ZFP91-CNTF, ZFX, ZHX1, ZMYM6, ZNF121, ZNF292, ZNF365,
ZNF423, ZNF445, ZNF608, ZNF629, ZNF652, ZNF654, ZNF664, ZNF697, ZNF704, ZNF711, ZNF865, ZNHIT1, ZSWIM6, ZWILCH, ZXDA, ZXDB

Targets supported by HITS-CLIP, PAR-CLIP (356):
BMPR2, HECTD4, RAB35, USP14, ALAS1, KIF1B, TFRC, NARF, MARS1, POLR3B, SIN3B, MTF2, LRP10, KMT2A, OTULIN, AKAP12, LARP4B, EIF4E2, PGRMC1, ZC3H14, NRCAM, SEC61A1, CLIP2, PCDHGA12, ASXL2,
CRKL, CDCA7, MCM3, SYBU, HSP90B1, APAF1, SECISBP2L, NOTCH1, CREBBP, RRBP1, PDE7A, HECTD1, SRCAP, SARS1, DDX46, SYNCRIP, HMGA2, TSPAN14, ARF6, VCP, KMT2D, SMARCA4, ABCA2, FZD6, NAA60,
PEX5, MEF2D, AP1G1, BCR, PTBP1, SUPT6H, RFC2, FASN, SON, CARMIL2, ARFGEF1, LDHB, RAI1, SUPT16H, UBE2G1, ZBTB10, NRBP1, CCNG1, UNC13D, DDX6, SIL1, ITGA5, FNDC3A, MTSS2, YWHAQ,
RALGAPB, BPTF, SEZ6L2, BLOC1S2, JAG1, ZMYND8, DUSP4, BTBD3, ZMIZ1, NUP188, SPTAN1, DENND5A, ZNF280C, HINT3, PFKP, RALBP1, TUBA1B, BAP1, PRRC2A, TENM3, TET2, NOTCH3, ZMYM2, CWC15, EIF4G1,
ADGRL2, SNX18, SERPINH1, TOB2, RAPGEF2, DHX9, ALKBH2, DAG1, ZMYM3, ASAP1, EIF3D, ARK2N, MXI1, GATAD2B, MRTFA, IPO11, GATAD1, LETM1, RLF, HNRNPC, NACC1, NUDT3, RFWD3, CABIN1, TEAD1,
DICER1, TSC2, SMG1, DAPK1, LRRN1, TMEM131, SLC26A11, MEGF9, PUM1, COPG1, ZFR, CDCP1, SAMD8, BAZ1B, STYX, SERP1, MYO18A, RAN, STT3B, MARCHF6, CPEB4, KAT14, COL6A2, ZBTB5, RBSN,
BIRC6, PDE12, HIPK3, CAPRIN1, IPO5, PSAP, ZC3H15, SP3, ZNF592, APP, ATP2A2, PDLIM5, CHD4, ZNF148, SPRY4, NUMB, PPP1R37, TBC1D17, ACLY, RBM14, AGO3, RNF139, TNRC18, RUSC2, TM9SF2,
DNM2, MIER3, CSDE1, RPN1, EWSR1, GSPT1, GPBP1, DNAJC3, OGFRL1, C1orf115, EFNA1, ASIC1, UBXN6, PEG10, GNB1, MYH9, SNX13, SF3B3, FLNB, ARL8B, CBX5, INTS1, CNBP, PKM, TAOK1,
KRT19, MED12, STX4, ULK1, EIF4G3, HADHA, ZDHHC5, CAMSAP1, ARHGAP5, ACBD3, IER5L, ERBIN, H2BC14, RANBP6, ACACA, UBQLN2, MBNL1, BRWD3, ZFHX4, TET1, WDR45B, AMOTL1, HUWE1, TUBGCP4, PLXND1,
TNFRSF21, TBCC, SYNE2, KIFC1, SETD5, KDM6B, CMIP, DYNLL1, PSMA1, TOPORS, ATP5MC3, TNRC6C, ERCC1, AGAP1, KHDC4, TLN1, PAPOLA, BAHD1, NSD1, ZER1, ZNF143, LUC7L2, HGSNAT, RAB8A, WBP11,
WDFY3, SHMT2, WDR82, MARCHF5, HMGXB3, ARHGEF3, YIPF5, PSMD3, ARRDC3, MGAT1, TAF5L, LAMA5, ANKRD52, GPAA1, SMG7, CSRNP3, WDR3, EIF2AK1, HDLBP, FBXW11, LCOR, PTCH1, SMC4, OSER1, EPG5,
PPP3CA, APLP2, DHX58, CRIM1, PCNX1, MLLT10, GSR, DCHS1, BCL9, MAPRE1, MIER1, RAB5B, UHMK1, ZBTB20, CNOT1, HIF1A, ATL2, PLEKHA5, TRAF7, NFAT5, EEF2, HMCES, SMYD4, NCOA3, ZNF460,
CTC1, NOTCH2, CPSF1, MTCL2, TNR, WTAP, PTPN12, WAC, RNPEPL1, GTF2H1, GALNT7, ASXL1, SMURF2, RANBP2, CTNNB1, SMC1A, SRRM2, NUP155, TPM2, RPS16, TMEM167A, GRB2, RAB3GAP2, IQGAP1, GPD2,
MAP1B, AP1B1, BCOR, HERC1, SUZ12, KPNA1, MED13, ZNF207, PPP4R3A, SP1, MYCBP2, SUDS3, PLD3, CSNK2A1, KPNA3, CANX, GALNT10, PPP1R10, BLTP3A, SLC2A1, DYNC1LI2, FHL1, ASB1, DSP, BLTP2,
ZFP91, RNF40, UQCRC1, FLII, RAD23B, ZNF609

Targets supported by HITS-CLIP, PAR-CLIP, qCLASH (19):
SLC19A2 UBR4 VEZF1 TOX4 KDM2A DCBLD2 EIF4G2 GPI EIF4A1 CLTC CAND1 PABPC1 SPEN PANK3 PPP1CC THBS1 YWHAG TRIM28 NPLOC4

Targets supported by HITS-CLIP, qCLASH (28):
ACTR3 ADH5 ASPM BLVRB COPB1 DMXL2 FMC1-LUC7L2 FRMD4A GLCCI1 GNS KMT2C KPNB1 LOC112694756 NBAS OXCT1 OXSR1 PDCD6IP RHOBTB3 RPL36A SENP3-EIF4A1 SF1 SNAI1 SNX2 STRN TBCD
TM4SF18 TRIP11 USP10

Targets supported by Luciferase Reporter Assay (1):
- ICAM1 (intercellular adhesion molecule 1)

Targets supported by Luciferase Reporter Assay, Western Blot (1):
- TXNRD2 (thioredoxin reductase 2)

Targets supported by Luciferase Reporter Assay, Western Blot, qCLASH (1):
GPX2

Targets supported by PAR-CLIP (1092):
ABCB10, ABCC1, ABCF1, ABHD2, ABHD4, ABR, ACTB, ACTG1, ACTN1, ADAM17, ADAMTSL2, ADCY6, ADNP2, AEN, AFF4, AFG3L2, AGAP2, AHCY, AHCYL1, AIP, AIRIM, AKAP10, AKT1, ALDH2, ALLC,
ALMS1, ALPK3, AMBRA1, AMIGO2, AMMECR1L, ANAPC1, ANAPC15, ANAPC5, ANKRD11, ANKS6, ANO8, AP1G2, AP2M1, AP3S2, AP5B1, APBB3, AR, ARAP2, ARAP3, ARCN1, ARHGAP35, ARHGAP39, ARHGDIA, ARHGEF10, ARHGEF2,
ARID1A, ARID1B, ARL2BP, ASB7, ASH1L, ATAD2, ATF5, ATG13, ATG16L1, ATG2A, ATG4B, ATG4D, ATG9A, ATN1, ATP1A1, ATP1A3, ATP1B1, ATP2A3, ATP5MC1, ATP6AP1, AXL, AZIN1, B4GALT3, BAG1, BAG3,
BAG5, BAIAP2, BATF3, BAZ2A, BCAP31, BCAR3, BCL11B, BCL7B, BCL9L, BDP1, BFAR, BIN1, BIRC3, BIRC5, BMI1, BOLA1, BRD2, BRD4, BRD8, BRIX1, BSDC1, BTBD2, BTBD6, BTBD7, BTF3,
BUB3, BUD23, BUD31, C11orf24, C19orf44, C19orf48P, C1GALT1, C5orf24, CAB39, CACNA1B, CAD, CALU, CAMK1, CAMKK2, CAMTA1, CANT1, CAPN1, CAPN15, CAPZA1, CASK, CASKIN2, CASP8AP2, CASZ1, CAVIN1, CBL,
CBX6, CCAR2, CCDC117, CCDC137, CCDC186, CCDC77, CCT2, CCT4, CDADC1, CDC42EP1, CDC42EP3, CDCA8, CDK2AP2, CDK4, CDKN2A, CEMIP2, CENPF, CENPL, CENPN, CENPS-CORT, CEP350, CEP85, CEP95, CEP97, CERS5,
CFAP68, CFL1, CHAF1A, CHCHD3, CHERP, CHMP7, CHORDC1, CHTOP, CIAO2B, CIC, CIMIP2B, CIROP, CLASRP, CLDN12, CLDN4, CLIP4, CLMN, CLPB, CLPTM1, CLU, CLUH, CMTM8, CNN2, CNOT3, CNOT7,
COA3, COG4, COMMD6, COPA, COPS2, COPS7B, COPS8, CORO1C, COX15, COX7C, COX8A, CPD, CPEB3, CPNE3, CPOX, CPT2, CREBZF, CRTC3, CSF3, CSNK2A2, CSNK2A3, CSTF1, CSTF2, CTIF, CTNNA1,
CTSC, CTSZ, CTTN, CUX1, CXCL5, CXCL8, CYTH1, CYTH3, DAXX, DBN1, DCAF12, DCAF7, DDA1, DDB1, DDHD1, DDOST, DDX17, DDX3X, DDX54, DEK, DENND4B, DERL1, DGCR6, DHX29, DHX38,
DNAAF5, DNAJB11, DNAJB12, DOK7, DOT1L, DPY19L4, DRAM2, DUSP14, DVL1, DYNC1H1, DYNLRB1, DYRK2, E2F1, E2F4, E2F8, EAF1, ECPAS, EDC4, EEF1A1, EEF1A2, EFHD2, EGR1, EHMT2, EIF1AX, EIF2B1,
EIF3B, EIF3C, EIF3I, EIF3L, EIF3M, ELAVL1, ELFN1, ELFN2, ELK1, ELK3, ELK4, ELL2, ELOVL6, ELP5, ELP6, EMC9, EMSY, ENC1, ENO1, ENOPH1, ENSG00000282988, ENSG00000285304, EOLA1, EP400, EPRS1,
ERC1, ERLIN1, ERO1B, ERRFI1, ESPL1, ESRP1, ETNK2, ETV5, ETV6, EVL, EXD2, EXOC7, EXOSC10, EZR, F3, FAM120A, FAM135A, FAM193B, FAM222B, FAM53C, FASTKD4, FAT1, FAU, FBRSL1, FBXL18,
FBXO21, FBXO42, FBXW2, FCHO1, FDFT1, FEM1A, FEM1B, FEN1, FEZ2, FGFR4, FH, FHIP1A, FIP1L1, FKBP4, FKBP5, FLOT2, FN1, FNBP1L, FOXD1, FOXK1, FRS3, FUS, FZD7, G3BP1, GALNT11,
GARS1, GATAD2A, GBF1, GEMIN4, GGA3, GGNBP2, GHITM, GLB1, GLO1, GMPPB, GNAI2, GNAS, GNB2, GNG12, GNPNAT1, GOLGA1, GOLGA3, GOLIM4, GOT2, GPATCH11, GPATCH8, GPBP1L1, GPN1, GPR156, GPS1,
GRPR, GSE1, GTF2A1, GTPBP1, GTPBP3, GUF1, H1-4, H2AX, HCFC1, HDHD2, HECTD3, HEG1, HELZ2, HERC6, HERPUD1, HGS, HIP1R, HIST1H3B, HIVEP1, HMGA1, HMGB3, HNRNPA1, HNRNPF, HNRNPH1, HNRNPL,
HNRNPM, HNRNPU, HNRNPUL1, HOXB4, HPS6, HS3ST1, HSP90AA1, HSP90AB1, HSPA13, HSPB1, HSPH1, ICE1, ID2, ID3, IER2, IER5, IFRD2, IFT140, IGBP1, IGF2BP2, IGSF8, IL17RB, IL6R, IMPDH2, INF2,
INO80, INO80D, INO80E, INPP5E, IP6K1, IP6K2, IPO13, IQSEC1, IRAK1, IRF2BP2, IRF2BPL, IRF3, IRS1, IRS2, ITGA3, ITGB1, ITPK1, ITPRIP, ITSN2, JADE3, JAG2, JUP, KAT5, KAT6A, KAZN,
KCNH6, KCTD12, KDELR2, KDM3B, KDM4A, KDM5A, KDM5C, KHDRBS1, KHNYN, KHSRP, KIF1C, KIF21B, KIF5B, KIFBP, KIRREL1, KLF6, KLHL27, KLHL28, KLHL9, KMT5A, KPNA2, KRI1, KRT10, KRT8, KTI12,
L1CAM, LAMB3, LAMC2, LAMTOR1, LARP1, LATS1, LATS2, LGALS3BP, LIMA1, LIMD1, LIN28A, LIN52, LINC03040, LLGL1, LMAN2, LMNA, LMX1B, LOXL2, LPCAT1, LPGAT1, LPIN3, LPP, LRCH3, LRCH4, LRP3,
LRP5, LRP6, LRRC1, LRRC73, LRRC8A, LRRC8D, LRRC8E, LSM3, LSR, LTA4H, LTBP3, LUZP1, LY6G5B, LYN, LYPLA2, LZTS3, MAFB, MAFF, MAFG, MAP3K13, MAP3K2, MAP4, MAP4K3, MAP4K4, MAPKAP1,
MAPKAPK2, MAPKBP1, MARVELD3, MAST1, MAST3, MAT2A, MATR3, MAU2, MAVS, MAX, MAZ, MBD3, MBNL2, MBOAT7, MCL1, MCM10, MCM2, MCM4, MCM7, MDM2, MED13L, MEPCE, MET, METRN, METTL13,
MEX3B, MFSD1, MGAT4B, MICAL3, MICALL1, MICB, MID1IP1, MIDEAS, MIDN, MIEF1, MIMS1, MINK1, MKI67, MKRN1, MKRN2, MLEC, MLH1, MLLT6, MOB3A, MOK, MORF4L2, MOV10, MRC2, MROH6, MRPL10,
MRPL4, MRPL44, MRPL49, MRPS2, MSL2, MT-ND5, MTREX, MTRFR, MTUS1, MUC5B, MYADM, MYBL2, MYH10, MYL12B, MYO9B, NAB2, NAGPA, NAP1L4, NARS1, NAXE, NCAM2, NCAPH, NCBP1, NCKAP5L, NCOA6,
NCOR2, NCSTN, NDUFA12, NDUFV1, NECTIN1, NELFB, NELFE, NF2, NFE2L1, NFIB, NFIC, NFIX, NFKBIA, NFKBIB, NFKBID, NHS, NKTR, NLE1, NLGN3, NMT1, NOD2, NOL4L, NOLC1, NOP2, NPAT,
NQO1, NR1D1, NR2C1, NR2E1, NT5DC2, NTSR1, NUDT21, NUFIP2, NUMA1, NUP210, NUP50, NUP58, OAZ1, ORMDL2, OS9, OSBP, OSBPL5, OST4, PALM2AKAP2, PAN3, PAQR7, PARP1, PATJ, PBLD, PCBD1,
PCCB, PDCD7, PDCL, PDE2A, PDE8A, PDGFA, PDIK1L, PDRG1, PDZD8, PECR, PEDS1, PES1, PFDN4, PFDN5, PFDN6, PFKFB3, PFKM, PGGT1B, PGK1, PGP, PHAX, PHC2, PICALM, PIEZO1, PIGG,
PIGT, PIK3AP1, PIP5K1C, PISD, PKN1, PKP3, PKP4, PLAA, PLAGL2, PLCB3, PLEKHA2, PLEKHA3, PLEKHF1, PLEKHH3, PLEKHJ1, PLIN3, PLK1, PLOD2, PLPP1, PLPP5, PLXNA1, PLXNB1, PNP, PNPLA6, PODXL2,
POLR1C, POLR2A, POLR3C, POLR3E, POU2AF1, PPARGC1B, PPFIA1, PPFIA3, PPHLN1, PPIL1, PPM1G, PPP1R12A, PPP1R13L, PPP1R14B, PPP1R15B, PPP1R16A, PPP1R7, PPP1R9B, PPP2R1A, PPP2R2D, PPP2R5D, PPP3CB, PPP5C, PPP6R1, PPRC1,
PRDM1, PRDX1, PRIM1, PRKAR1A, PRPF18, PRPF3, PRPF40A, PRPF8, PRR11, PRR12, PRR16, PRRC2C, PRRT1B, PRSS8, PSMA2, PSMA4, PSMB1, PSMB5, PSMD11, PSMD6, PSME3IP1, PSPC1, PSRC1, PTPN2, PTPRC,
PTPRF, PTPRS, PUF60, PUM2, PURG, PXDN, PYGB, QARS1, QKI, QRICH1, QSOX1, RAB11A, RAB11FIP5, RAB22A, RACK1, RARG, RASIP1, RASSF1, RASSF3, RASSF8, RBM18, RBM24, RBM25, RBM39, RBM42,
RBM6, RBPJ, RBX1, RC3H2, RCC2, REC114, REV1, REXO1, RFX5, RGL2, RGMA, RGS1, RHBDF1, RHBDF2, RHEB, RHOC, RIC1, RIGI, RIMOC1, RIPK2, RMND5A, RNASE4, RNF10, RNF111, RNF125,
RNF146, RNF185, RNF20, RNF31, RNF8, RORA, RPAP1, RPF2, RPL13A, RPL18A, RPL23A, RPL28, RPRD2, RPS15, RPS23, RPS6KC1, RPTOR, RREB1, RSL1D1, RUBCN, SACK1H, SAE1, SAMM50, SAR1B, SAV1,
SBK1, SBNO1, SCAF4, SCAMP3, SCAP, SCG2, SCMH1, SCRIB, SCYL1, SDC1, SDC3, SDE2, SEC22C, SEC24C, SELENOK, SEMA6A, SENP3, SEPTIN8, SEPTIN9, SERINC3, SERTAD2, SERTAD3, SETD1A, SETD2, SETD7,
SETDB2, SF3B1, SF3B2, SFN, SGF29, SGPL1, SH2D4A, SH3BP4, SH3BP5L, SH3GL1, SHANK3, SHC1, SHISA8, SIGMAR1, SIN3A, SIPA1L2, SKA2, SKAP2, SKI, SKIL, SLAIN2, SLC10A4, SLC11A2, SLC25A1, SLC25A16,
SLC25A28, SLC30A1, SLC35C1, SLC35E1, SLC35H1, SLC39A10, SLC39A7, SLC3A2, SLC49A4, SLC4A2, SLC6A17, SLC7A6, SLC9A6, SMAD4, SMAD5, SMARCC1, SMARCC2, SMC6, SMNDC1, SMPD4, SNAPC4, SNIP1, SNRNP200, SNRPB, SOCS4,
SOCS5, SORCS2, SOWAHC, SOX4, SPAG5, SPAST, SPIN1, SQSTM1, SREBF2, SREK1IP1, SRGAP2, SRM, SSR1, SSU72, ST7, STAG2, STAT3, STAU1, STIP1, STK10, STK36, STMN1, STMP1, STRIP1, STX12,
STX16, STXBP1, STXBP3, SUFU, SURF6, SYDE2, SYMPK, SYNGR3, TADA1, TAF9, TALDO1, TARBP2, TASOR2, TATDN1, TATDN2, TBC1D16, TBC1D20, TBC1D8, TBC1D8B, TBPL1, TCEANC2, TCF25, TCFL5, TECR, TELO2,
TESK1, TEX10, TEX30, TFDP1, TGFBR1, TGIF1, THRA, TICRR, TINAGL1, TLN2, TLR10, TMBIM6, TMCO6, TMEM123, TMEM138, TMEM17, TMEM33, TMEM41A, TMEM54, TMEM94, TMPPE, TMUB2, TNFRSF10B, TNFRSF12A, TNPO2,
TNRC6A, TNRC6B, TNS1, TOR1AIP2, TOX3, TP53, TP53BP1, TPBG, TPM3, TPT1, TRAF3, TRAM1, TRAPPC10, TRIM26, TRIM35, TRIM39-RPP21, TRIM71, TRIO, TRIOBP, TRIP10, TSPAN33, TSPYL1, TSR2, TTI1, TTLL12,
TTYH3, TUBB, TUBGCP2, TUFM, TXLNG, TXNDC12, TXNL1, TXNRD1, TYMS, U2AF2, UBAC2, UBAP1, UBAP2, UBAP2L, UBE2K, UBE2L3, UBE2O, UBE2Q1, UBE2R2, UBR5, UBTD2, UCK2, UMPS, UNC45A, UNKL,
UQCRB, URB1, USP22, USP31, USP33, USP37, UST, VANGL1, VAPB, VASP, VAV2, VCL, VCPIP1, VDR, VGLL4, VKORC1L1, VMP1, VPS26A, VPS35, VPS4A, WASF2, WBP1L, WDR19, WDR26, WDR81,
WNT1, WNT16, WSB2, WWP2, XPC, XPO7, XRCC4, YAP1, YEATS2, YTHDC1, YWHAE, YY1, ZBED3, ZBED6, ZBTB18, ZBTB37, ZBTB44, ZBTB48, ZBTB49, ZC3H12C, ZC3H3, ZCCHC17, ZCCHC9, ZDHHC6, ZEB2,
ZFAND3, ZFAND6, ZFHX3, ZFP36, ZFP36L1, ZFP36L2, ZFP62, ZNF107, ZNF142, ZNF160, ZNF230, ZNF236, ZNF253, ZNF320, ZNF326, ZNF384, ZNF385A, ZNF41, ZNF43, ZNF451, ZNF462, ZNF473, ZNF503, ZNF506, ZNF567,
ZNF597, ZNF615, ZNF616, ZNF618, ZNF639, ZNF66, ZNF687, ZNF689, ZNF76, ZNF766, ZNF800, ZNF808, ZNFX1, ZW10, ZXDC, ZZEF1, ZZZ3

Targets supported by PAR-CLIP, qCLASH (23):
HIPK2, CLIC4, FLNA, ATP6V0E1, MPRIP, THEM6, UGCG, ICMT, HMGB2, MT-CYB, OXA1L, MT-ND2, EIF3CL, ARPC3, EIF3A, NFATC3, FOSL1, MUL1, UBE3C, CCT3, ABCF2, PLEC, LRRC47

Targets supported by qCLASH (98):
- ACIN1 (apoptotic chromatin condensation inducer 1)
- ACSS2 (acyl-CoA synthetase short chain family member 2)
- ACTN4 (actinin alpha 4)
- AGRN (agrin)
- ANKRD33B (ankyrin repeat domain 33B)
- AOX1 (aldehyde oxidase 1)
- ARHGAP42 (Rho GTPase activating protein 42)
- ARIH1 (ariadne RBR E3 ubiquitin protein ligase 1)
- ATAD5 (ATPase family AAA domain containing 5)
- ATF6B (activating transcription factor 6 beta)
- ATP5F1D (ATP synthase F1 subunit delta)
- CAPN2 (calpain 2)
- CAV1 (caveolin 1)
- CDCA7L (cell division cycle associated 7 like)
- CDH1 (cadherin 1)
- CERS6 (ceramide synthase 6)
- CMTR1 (cap methyltransferase 1)
- COG3 (component of oligomeric golgi complex 3)
- CYB5R4 (cytochrome b5 reductase 4)
- DIAPH1 (diaphanous related formin 1)
- EEF1G (eukaryotic translation elongation factor 1 gamma)
- ESYT1 (extended synaptotagmin 1)
- ESYT2 (extended synaptotagmin 2)
- ETF1 (eukaryotic translation termination factor 1)
- EXOC6B (exocyst complex component 6B)
- FAM117B (family with sequence similarity 117 member B)
- GAPDH (glyceraldehyde-3-phosphate dehydrogenase)
- GLS (glutaminase)
- GMPS (guanosine monophosphate synthase)
- H2BC8 (H2B clustered histone 8)
- HLA-C (major histocompatibility complex, class I, C)
- HSDL2 (hydroxysteroid dehydrogenase like 2)
- HSPA9 (heat shock protein family A (Hsp70) member 9)
- KDELR3 (KDEL endoplasmic reticulum protein retention receptor 3)
- KMT2B (lysine methyltransferase 2B)
- LIMD2 (LIM domain containing 2)
- LRRC40 (leucine rich repeat containing 40)
- LRRC59 (leucine rich repeat containing 59)
- MDH1 (malate dehydrogenase 1)
- MLXIP (MLX interacting protein)
- MRM3 (mitochondrial rRNA methyltransferase 3)
- MRPS5 (mitochondrial ribosomal protein S5)
- MT-ATP6 (mitochondrially encoded ATP synthase 6)
- MT-ND4L (mitochondrially encoded NADH 4L dehydrogenase)
- MT1E (metallothionein 1E)
- MTMR6 (myotubularin related protein 6)
- MYL6 (myosin light chain 6)
- MYLIP (myosin regulatory light chain interacting protein)
- NADSYN1 (NAD synthetase 1)
- NAV2 (neuron navigator 2)
- NCKAP1 (NCK associated protein 1)
- NEB (nebulin)
- NECAP2 (NECAP endocytosis associated 2)
- NHP2 (NHP2 ribonucleoprotein)
- NPC2 (NPC intracellular cholesterol transporter 2)
- NUP88 (nucleoporin 88)
- PACS1 (phosphofurin acidic cluster sorting protein 1)
- PDPR (pyruvate dehydrogenase phosphatase regulatory subunit)
- PHF19 (PHD finger protein 19)
- PIP4K2A (phosphatidylinositol-5-phosphate 4-kinase type 2 alpha)
- PLEKHM2 (pleckstrin homology and RUN domain containing M2)
- PLP2 (proteolipid protein 2)
- PON2 (paraoxonase 2)
- PPIAL4A (peptidylprolyl isomerase A like 4A)
- PRKCI (protein kinase C iota)
- PRKCZ (protein kinase C zeta)
- PSMA7 (proteasome 20S subunit alpha 7)
- PSMB3 (proteasome 20S subunit beta 3)
- PSMD2 (proteasome 26S subunit ubiquitin receptor, non-ATPase 2)
- RALGDS (ral guanine nucleotide dissociation stimulator)
- RANBP3 (RAN binding protein 3)
- RBAK (RB associated KRAB zinc finger)
- RBMS3 (RNA binding motif single stranded interacting protein 3)
- RELA (RELA proto-oncogene, NF-kB subunit)
- RPS18 (ribosomal protein S18)
- RPS2 (ribosomal protein S2)
- SEH1L (SEH1 like nucleoporin)
- SH3GLB1 (SH3 domain containing GRB2 like, endophilin B1)
- SMAD3 (SMAD family member 3)
- SNX16 (sorting nexin 16)
- SPNS2 (SPNS lysolipid transporter 2, sphingosine-1-phosphate)
- ST14 (ST14 transmembrane serine protease matriptase)
- SYNGR2 (synaptogyrin 2)
- TAF4 (TATA-box binding protein associated factor 4)
- TBC1D23 (TBC1 domain family member 23)
- TIGD5 (tigger transposable element derived 5)
- TXLNA (taxilin alpha)
- USP3 (ubiquitin specific peptidase 3)
- UTP25 (UTP25 small subunit processome component)
- VMA21 (vacuolar ATPase assembly factor VMA21)
- VPS33A (VPS33A core subunit of CORVET and HOPS complexes)
- VPS4B (vacuolar protein sorting 4 homolog B)
- VTI1B (vesicle transport through interaction with t-SNAREs 1B)
- WDHD1 (WD repeat and HMG-box DNA binding protein 1)
- WDR36 (WD repeat domain 36)
- WDR77 (WD repeat domain 77)
- WEE1 (WEE1 G2 checkpoint kinase)
- ZCCHC14 (zinc finger CCHC-type containing 14)

microRNA: hsa-miR-17-3p
